M2I-1
Homo sapiens, Probes & Drugs

Targets (13):
- FFP: biochemical pActivity 4.7
- FTL (ferritin light chain): biochemical pActivity 4.4
- MAPT (microtubule associated protein tau): biochemical pActivity 4.5
- TGR: biochemical pActivity 5.95
- ALDH1A1 (aldehyde dehydrogenase 1 family member A1): biochemical pActivity 4.95
- L3MBTL1 (L3MBTL histone methyl-lysine binding protein 1): biochemical pActivity 4.55
- HPGD (15-hydroxyprostaglandin dehydrogenase): biochemical pActivity 5.05
- FBXO3 (F-box protein 3): biochemical pActivity 4.55
- KDM4E (lysine demethylase 4E): biochemical pActivity 4.4
- NPSR1 (neuropeptide S receptor 1): biochemical pActivity 5.4
- KMT2A (lysine methyltransferase 2A): biochemical pActivity 4.35
- ALOX12 (arachidonate 12-lipoxygenase, 12S type): biochemical pActivity 4.4
- POLB (DNA polymerase beta): biochemical pActivity 4.3
